Organism: Mus musculus
Source: miEAA, miRWalk GO mature

microRNAs (18):
mmu-miR-149-5p, mmu-miR-362-5p, mmu-miR-181a-5p, mmu-miR-302d-3p, mmu-miR-291a-3p, mmu-miR-758-3p, mmu-miR-291b-3p, mmu-miR-124-3p, mmu-miR-206-3p, mmu-miR-324-3p, mmu-miR-294-3p, mmu-miR-1a-3p, mmu-miR-93-5p, mmu-miR-133a-3p, mmu-miR-31-5p, mmu-miR-295-3p, mmu-miR-106b-5p, mmu-miR-340-5p

microRNA set: GO0090398 cellular senescence
